Disease: acute kidney failure
Species: Rattus norvegicus
Database: Alliance of Genome Resources disease annotations
Description: Abrupt reduction in kidney function. Acute kidney injury encompasses the entire spectrum of the syndrome including acute kidney failure; ACUTE KIDNEY TUBULAR NECROSIS; and other less severe conditions.
Identifier: DOID:3021
Synonyms: acute kidney failures; Acute Kidney Injuries; Acute Kidney Injury; Acute Kidney Insufficiencies; Acute Kidney Insufficiency; Acute Renal Failure
Parent terms: is a kidney failure
Child terms with annotated genes: hepatorenal syndrome (2); acute kidney tubular necrosis (9)
Evidence codes: IDA direct assay; IEA electronic annotation; IEP expression pattern; IMP mutant phenotype

Associated genes (201):
- Ace: implicated, IMP PMID:24502693; IMP PMID:21680852
- Ace2: marker, IEP PMID:20528771
- Aco1: marker, IEP PMID:20176611
- Acvr2b: implicated via orthology, IEA based on ACVR2B (Hsa)
- Adam17: marker, IEP PMID:22015440
- Adam2: marker, IEP PMID:11967014
- Adamts1: marker, IEP PMID:18272597
- Adipoq: implicated via orthology, IEA based on ADIPOQ (Hsa)
- Adm: marker, IEP PMID:20538296 | implicated via orthology, IEA based on ADM (Hsa)
- Adrb2: marker, IEP PMID:14747378 | implicated, IMP PMID:19020966 | implicated via orthology, IEA based on ADRB2 (Hsa)
- Ager: implicated via orthology, IEA based on AGER (Hsa)
- Alad: marker, IEP PMID:19484701
- Alb: marker via orthology, IEA based on ALB (Hsa)
- Alox5: implicated, IMP PMID:19194548
- Ambp: implicated via orthology, IEA based on AMBP (Hsa)
- Anxa1: implicated, IDA PMID:22101490; IDA PMID:20953576
- Anxa5: implicated via orthology, IEA based on ANXA5 (Hsa)
- Apaf1: marker, IEP PMID:26362957
- Apoa1: implicated via orthology, IEA based on APOA1 (Hsa)
- Ar: marker, IEP PMID:24503548
- Arg1: marker, IEP PMID:12371970
- Arg2: marker, IEP PMID:12371970
- Atm: marker, IEP PMID:22768306
- Avpr1a (arginine vasopressin receptor 1A): implicated, IMP PMID:17347933
- Azgp1: marker via orthology, IEA based on AZGP1 (Hsa)
- B2m: marker, IEP PMID:19536607
- Bad: marker, IEP PMID:20037173
- Bax: marker, IEP PMID:20037173; IEP PMID:23151253
- Bcl2 (BCL2, apoptosis regulator): marker, IEP PMID:20037173; IEP PMID:18221257; IEP PMID:29285062
- Bcl2l1: marker, IEP PMID:20037173
- Becn1: marker, IEP PMID:26412257
- Bnip3: marker, IEP PMID:23698117
- C3: marker, IEP PMID:19691975; IEP PMID:41189475
- C5: implicated, IMP PMID:41189475; IMP (C5<em1Caob>) PMID:41189475 | marker, IEP PMID:41189475
- Calca: implicated, IMP PMID:19194162
- Capn1: marker, IEP PMID:24158126
- Casp1: implicated, IMP PMID:16557226
- Casp12: marker, IEP PMID:27781957
- Casp3: marker, IEP PMID:23151253 | implicated, IDA PMID:27781957
- Casp7: marker, IEP PMID:17596683
- Ccl2: implicated, IDA PMID:18650485
- Ccl3: marker via orthology, IEA based on CCL3 (Hsa)
- Ccn2: marker, IEP PMID:19921985
- Cd40: implicated, IMP PMID:25993320
- Cdkn1b: marker, IEP PMID:16557226
- Cfh: implicated via orthology, IEA based on CFH (Hsa) | marker, IEP PMID:20538296
- Clu: marker, IEP PMID:22581811; IEP PMID:22494435
- Crp: marker, IEP PMID:22551254 | implicated via orthology, IEA based on CRP (Hsa)
- Cs: implicated, IDA PMID:20005400
- Csf1: marker via orthology, IEA based on CSF1 (Hsa)
- Ctla4: implicated via orthology, IEA based on CTLA4 (Hsa)
- Cyp19a1: implicated, IMP PMID:23552495
- Cyp27b1 (cytochrome P450, family 27, subfamily b, polypeptide 1): implicated, IDA PMID:6223803
- Cyp2e1: marker, IEP PMID:24717297; IEP PMID:24412858
- Daxx: marker via orthology, IEA based on DAXX (Hsa)
- Ddit3: marker, IEP PMID:15476864; IEP PMID:27781957
- Dhfr: marker, IEP PMID:18408363
- Drd3: implicated, IDA PMID:25989500
- Ece1: marker, IEP PMID:10073607; IEP PMID:18385664 | implicated, IMP PMID:11043448
- Egf: marker, IEP PMID:11340354 | marker via orthology, IEA based on EGF (Hsa)
- Egfr: marker, IEP PMID:11340354
- Egln1: marker, IEP PMID:19349364
- Egln3: marker, IEP PMID:19349364
- Elane: implicated, IMP PMID:16980042
- Eng: marker, IEP PMID:16751653
- Ep300: marker, IEP PMID:23936185
- Epas1: implicated, IDA PMID:16762988
- Epo: implicated via orthology, IEA based on EPO (Hsa)
- F3: marker, IEP PMID:25883098
- Fas: marker, IEP PMID:29285062 | marker via orthology, IEA based on FAS (Hsa)
- Faslg (Fas ligand): marker, IEP PMID:29285062
- Fcgr1a: implicated via orthology, IEA based on FCGR1A (Hsa)
- Fga: marker, IEP PMID:15805072; IEP PMID:21685370
- Fgb: implicated via orthology, IEA based on FGB (Hsa) | marker, IEP PMID:21685370
- Fgfr2: implicated, IMP PMID:22688984
- Fgg: marker, IEP PMID:21685370
- Fis1: marker, IEP PMID:26480480
- Fn1: marker, IEP PMID:11768240; IEP PMID:12884040; IEP PMID:11352844
- G6pd: marker, IEP PMID:17250641
- Gatm: marker, IEP PMID:2752493
- Gfer: implicated, IDA PMID:20030531 | marker, IEP PMID:20030531; IEP PMID:20332418 | implicated via orthology, IEA based on GFER (Hsa)
- Glo1: implicated, IMP PMID:19211689 | implicated via orthology, IEA based on GLO1 (Hsa)
- Got2: marker, IEP PMID:23924727
- Gpt: marker, IEP PMID:22209169
- Gpx3: marker, IEP PMID:22442209; IEP PMID:37033969 | marker via orthology, IEA based on GPX3 (Hsa)
- Gpx4: marker, IEP PMID:29548851
- Gsr: marker, IEP PMID:1870354; IEP PMID:24630969
- Gstm1: marker, IEP PMID:29137244
- Gstp1: marker via orthology, IEA based on GSTP1 (Hsa)
- Gstt1: marker, IEP PMID:37033969
- H2ax: marker, IEP PMID:23726287
- Has1: marker, IEP PMID:22529164
- Has2: marker, IEP PMID:22529164
- Havcr1: marker, IEP PMID:23683031; IEP PMID:23335628; IEP PMID:23552495 | marker via orthology, IEA based on HAVCR1 (Hsa)
- Havcr1l1: marker via orthology, IEA based on HAVCR1 (Hsa)
- Havcr1l2: marker via orthology, IEA based on HAVCR1 (Hsa)
- Hbegf: marker, IEP PMID:11340354
- Hdac3: marker, IEP PMID:21416250
- Hdac5: marker, IEP PMID:21416250
- Hes1 (hes family bHLH transcription factor 1): marker, IEP PMID:24397211; IEP PMID:24325066
- Hgf: implicated, IMP PMID:18824844
- Hif1a (hypoxia inducible factor 1 subunit alpha): implicated, IMP PMID:22432008; IDA PMID:16762988; IDA PMID:17519789 | marker, IEP PMID:18593636; IEP PMID:15673301
- Hmox1 (heme oxygenase 1): implicated, IMP PMID:23807243; IMP PMID:21291499
- Hp: marker, IEP PMID:19270397
- Hsf1 (heat shock transcription factor 1): marker, IEP PMID:23102208
- Hsp90aa1 (heat shock protein 90 alpha family class A member 1): implicated, IDA PMID:24166465
- Hsp90b1: implicated, IDA PMID:24166465
- Hspa5: marker, IEP PMID:27781957
- Hspa8: marker, IEP PMID:14966137; IEP PMID:7569112
- Hyal1: marker, IEP PMID:22529164
- Hyal2 (hyaluronidase 2): marker, IEP PMID:22529164
- Icam1: marker, IEP PMID:22659586
- Igf1r: marker, IEP PMID:9767523; IEP PMID:10990448
- Ikbkb: implicated, IMP PMID:19546526
- Il10: implicated, IDA PMID:24079335
- Il18 (interleukin 18): implicated, IMP PMID:22089199
- Il1b: implicated, IDA PMID:22750969; IDA PMID:20030532; IDA PMID:22094062 | marker, IEP PMID:22659586
- Il1rn: implicated via orthology, IEA based on IL1RN (Hsa)
- Il6: marker via orthology, IEA based on IL6 (Hsa)
- Inhbb: marker, IEP PMID:27732750
- Itgb2: marker via orthology, IEA based on ITGB2 (Hsa) | implicated, IMP PMID:11007822
- Kcnj11 (potassium inwardly-rectifying channel, subfamily J, member 11): marker, IEP PMID:21250976
- Kl (Klotho): marker, IEP PMID:16204278
- Lcn2: marker, IEP PMID:23683031; IEP PMID:23085980; IEP PMID:23335628; 1 more | marker via orthology, IEA based on LCN2 (Hsa)
- Lep: implicated, IDA PMID:22969992
- Lgals3: marker, IEP PMID:10980121
- Map1lc3a: marker, IEP PMID:26412257
- Map3k5: implicated, IMP PMID:23952292
- Mapk8 (mitogen-activated protein kinase 8): implicated, IDA PMID:27781957
- Mb: implicated, IDA PMID:9822635 | marker, IEP PMID:20133658 | marker via orthology, IEA based on MB (Hsa)
- Mc1r: marker, IEP PMID:18790174
- Met: marker, IEP PMID:17940345
- Mfn1: marker, IEP PMID:26480480
- Mir146a: marker, IEP PMID:27760486
- Mir188: marker via orthology, IEA based on MIR188 (Hsa) | marker, IEP PMID:27528406
- Mir30a: marker via orthology, IEA based on MIR30A (Hsa) | marker, IEP PMID:27528406
- Mir30e: marker, IEP PMID:27528406 | marker via orthology, IEA based on MIR30E (Hsa)
- Mir320a: marker, IEP PMID:27760486; IEP PMID:31089916
- Mir423: marker via orthology, IEA based on MIR423 (Hsa) | implicated, IMP PMID:29137244
- Mir494: marker via orthology, IEA based on MIR494 (Hsa)
- Mmp3: marker via orthology, IEA based on MMP3 (Hsa)
- Mmp7: implicated, IDA PMID:18209025
- Mpo: implicated, IDA PMID:19793022; IDA PMID:20722568 | implicated via orthology, IEA based on MPO (Hsa) | marker, IEP PMID:22950848
- Mtor: implicated, IMP PMID:23022334
- Muc1: implicated, IDA PMID:22019164
- Myc: marker, IEP PMID:17220792
- Ndufb8: marker, IEP PMID:22160772; IEP PMID:24096033
- Nes: marker, IEP PMID:24503548
- Nfe2l2 (NFE2 like bZIP transcription factor 2): marker, IEP PMID:24291173; IEP PMID:31089916
- Nos1: marker, IEP PMID:14531809
- Nos2: marker, IEP PMID:18408363
- Nos3: marker, IEP PMID:28947737; IEP PMID:18408363; IEP PMID:29291552
- Nox1: marker, IEP PMID:34244746
- Nppa: implicated via orthology, IEA based on NPPA (Hsa) | marker, IEP PMID:22209992
- Nppb: marker, IEP PMID:22209992 | marker via orthology, IEA based on NPPB (Hsa)
- Nqo1: marker, IEP PMID:28230744; IEP PMID:21545725
- Ogg1 (8-oxoguanine DNA glycosylase): marker, IEP PMID:12531391
- Pax2: marker, IEP PMID:12444203
- Pdgfa: marker, IEP PMID:11889420
- Pdgfb: marker, IEP PMID:10550325; IEP PMID:11889420; IEP PMID:15785371
- Pdgfra: marker, IEP PMID:10550325; IEP PMID:11889420
- Pdgfrb: marker, IEP PMID:10550325; IEP PMID:11889420 | implicated, IMP PMID:12819032
- Pkd2 (polycystin 2, transient receptor potential cation channel): marker, IEP PMID:12089381; IEP PMID:12454224
- Plat: marker via orthology, IEA based on PLAT (Hsa)
- Plau: marker via orthology, IEA based on PLAU (Hsa)
- Pparg: implicated, IDA PMID:17494862 | marker via orthology, IEA based on PPARG (Hsa)
- Ppargc1a: implicated, IDA PMID:24918615
- Prnp: implicated, IMP PMID:38078417
- Proc: implicated via orthology, IEA based on PROC (Hsa)
- Procr (protein C receptor): marker, IEP PMID:23807243
- Ptafr: implicated, IMP PMID:2538527
- Ptger4: implicated, IDA PMID:16871242
- Ptgs2: implicated, IMP PMID:21893983
- Rb1: marker, IEP PMID:19428114
- Ren: marker via orthology, IEA based on REN (Hsa)
- Rnls: implicated via orthology, IEA based on RNLS (Hsa)
- Scgb1a1 (secretoglobin family 1A member 1): marker, IEP PMID:18824919
- Sell: marker, IEP PMID:7537789
- Serpina1: implicated via orthology, IEA based on SERPINA1 (Hsa)
- Serpinc1: implicated, IMP (Serpinc1<em2Mcwi>) PMID:26108065; IMP PMID:26108065 | marker via orthology, IEA based on SERPINC1 (Hsa)
- Serpine1: marker via orthology, IEA based on SERPINE1 (Hsa)
- Sirt1: marker, IEP PMID:22324445; IEP PMID:21416250
- Slc22a1: marker, IEP PMID:21835768 | implicated, IDA PMID:22414646
- Slc22a2 (solute carrier family 22 member 2): implicated, IDA PMID:22414646 | marker, IEP PMID:18612803; IEP PMID:21835768 | implicated via orthology, IEA based on SLC22A2 (Hsa)
- Slc34a1: marker, IEP PMID:15775707
- Src: marker, IEP PMID:12819032
- Tbx1: marker, IEP PMID:24817956
- Tfpi: implicated via orthology, IEA based on TFPI (Hsa)
- Tgfa: marker, IEP PMID:11340354
- Thbd (thrombomodulin): implicated, IDA PMID:19176699 | implicated via orthology, IEA based on THBD (Hsa)
- Timd2: marker via orthology, IEA based on HAVCR1 (Hsa)
- Tlr2: implicated, IDA PMID:23239000
- Tlr4: implicated, IDA PMID:22266601; IDA PMID:23239000
- Tnf: marker, IEP PMID:19925291
- Tnfrsf1a: marker via orthology, IEA based on TNFRSF1A (Hsa)
- Tnfrsf1b: marker via orthology, IEA based on TNFRSF1B (Hsa)
- Uts2r: implicated, IMP PMID:15146030
- Vcam1: marker, IEP PMID:20164827
- Vwf: marker, IEP PMID:12684225
- Wnt4: implicated, IDA PMID:12707392
- Xdh: implicated, IDA PMID:22571266; IDA PMID:19628223; IMP PMID:20616412; 1 more

Further genes annotated to more specific terms (4):
- Ak4 (adenylate kinase 4)
- Nog (noggin)
- Tek (TEK receptor tyrosine kinase)
- Bmp7 (bone morphogenetic protein 7)
